hsa-miR-4725-3p
Homo sapiens, Harmonizome dataset TargetScan Predicted Conserved microRNA Targets

Link: http://www.targetscan.org/cgi-bin/targetscan/vert_70/targetscan.cgi?mirg=hsa-miR-4725-3p
Set type: microRNA
Association: target gene-microRNA associations predicted using conserved miRNA seed sequences
Measurement: association by computational motif search

Genes (268):
UNC119B, UBE2R2, ELK1, CDON, RPRD2, DNAJA2, PLCH1, SPAG7, FADS2, PHACTR1, ARAP1, CXCR3, FCER1G, CORO2B, JOSD1, NRAS, MKLN1, HOXB9, ARHGEF2, SLC7A14, DDHD2, NKX3-1, KAT7, PIK3R3, ARL6IP4,
STMN2, MYO1E, RHOC, ZMYM3, BCL6B, CSNK1G1, ATXN7L3, BCAS3, NUMA1, TMEM127, CRTAP, GDI1, CCDC178, PGAP2, PI4KB, SVEP1, KIF1C, GNL1, PADI2, OSBPL7, MECR, NCDN, KCNK3, ABCC10, TET3,
TCF7, FXR2, BORCS6, SH3BP5L, SHC1, TIMP3, PEX10, ZC3H12A, MAP1A, RPS6KA1, CA7, DNAJB12, SASH3, RPH3A, TSKU, RBM14, FAM216B, DMWD, HDGF, RELL2, CELSR2, SLC22A8, CELF3, MBD6, THRA,
USF2, MAB21L3, UVRAG, PARM1, U2AF2, CHD3, MSI1, SYN1, SCRT1, AK2, CNTN2, NKX6-3, SLC22A5, VAMP1, TCEANC2, XPO7, PHF23, ARHGEF11, FUS, HMGXB3, GPRIN1, CADM4, CAMTA1, SCUBE2, EFNA3,
UBE2D2, CNOT2, SRGAP2, NOVA1, EGR3, U2SURP, RASL10B, HOXC8, FOXJ1, SMARCD1, AGFG2, DMTN, STX17, CRTC2, ZNRF1, MICOS10, SLC4A1, SAMD4B, FBXW7, DSTYK, SEMA7A, RAB11FIP5, TK1, EFNA5, G3BP2,
HCCS, ANKRD52, CLTCL1, POU3F1, PLEC, ABCF3, ASIC1, TIRAP, CALN1, KMT5A, VWA1, CSMD2, MBD2, TMEM164, DTNB, SIN3A, USF1, IGF2BP1, ELAVL2, TSC1, CELF6, BEGAIN, TAOK3, CACNA1E, PDLIM2,
DCAF5, ARRB2, PTPRU, MAPKBP1, PALD1, RTN3, NFIX, PSTPIP2, ANKRD17, SRSF1, MRPL52, PIK3R2, MEGF8, RPTOR, RAB3A, MOCS1, STX1B, ATOH8, HTR3A, LSM11, PEX5, HOMEZ, PPP1R12C, CUL3, YTHDC1,
KDM5C, MYLK2, ORMDL3, HM13, PDGFB, CASKIN1, PRCD, SMG5, S1PR2, ZNF609, DLGAP3, GABRE, CIC, OPA3, ZNF24, NXPE3, ZNF385A, STK4, APH1A, PDK2, DTX3, NPAS4, ATF7, SYPL2, EFNB1,
BAHCC1, USP13, IER2, ADAM19, TBX6, CSRNP2, USP12, POMT2, PDGFRB, MARK4, ATP1B2, KLHDC3, SERPINE1, PRDM12, HIPK2, MMP2, SARM1, GAREM2, CCER1, TLX3, GRIN1, BBC3, CYB561D1, GPAT4, STK40,
SCRT2, TUB, INO80D, ATRN, GDF11, IMPDH1, WASF2, SYT7, OLIG1, KCTD21, MARK2, KMT2D, ARHGEF12, TXLNA, RRP15, BCL2L15, C1orf116, COL4A4, LPP, RFWD3, ANKRD40, SYNCRIP, ONECUT2, KPNA4, HNRNPU,
CHTF8, PIP4K2B, SIAH3, FLT1, PEG3, CBX5, SH3PXD2B, TANC2, PKP1, BNC2, HIF1AN, TPCN1, SETD7, SLC39A9, MCTS1, SLC12A5, BAZ2A, MEX3A
